RPMI 8226
Homo sapiens, Harmonizome dataset Klijn et al., Nat. Biotechnol., 2015 Cell Line Gene Expression Profiles

Set type: cell line
Association: gene-cell line associations by differential expression of gene across cell lines
Measurement: gene expression by RNA-seq

High expression (1595):
MIR4639, LOC100507412, ABHD3, CCDC112, EEF2KMT, ZSWIM6, LCT, FRMD3, OFD1, UNC93B1, ALG1, FAM86FP, MYLIP, ANP32A-IT1, ADCY7, MIR4712, RASAL1, SETD6, NKD2, SNORD18C, SSR1, BTN3A2, RAB3IL1, BTN3A1, ATAD3C,
TMEM63A, CLPX, ANKRD23, MYLK2, PREB, LGMN, CREG1, LINC01176, TNFRSF18, ZNRF2P2, RTN4RL2, RASA3, FAM86B3P, EEF2K, POLR3E, MYO5A, ALG3, ABHD1, SNORD18A, GCNA, DENND4A, NUDT8, TUT1, RASSF5, MAP3K1,
ARID5A, VARS1, CARMIL1, TLR9, CCDC39, TTC21A, SLC37A4, GABPB1-AS1, ACBD4, MACROD1, LOC100507460, ARPP19, NDUFV2, PPIB, UBA5, MAN2C1, ITGB7, CORO7-PAM16, METTL27, CORO7, FAM86C2P, SLC38A5, GEMIN8, ABCA15P, PLA2G15,
LINC00921, EML3, DDX12P, MINDY1, SNX1, PRP4K, NEAT1, IQGAP2, ENKD1, DPP7, TMEM258, CARNS1, PIP5KL1, TLR6, DENND6B, MYO7A, MIB1, CD320, SNX22, DUSP22, PDP2, RFX7, SCARNA16, ADAP2, ZNF775,
MCTP1, TKFC, DCST1, CDKN1C, YTHDC2, SLTM, CDNF, TRADD, PIF1, MIR647, LOC642846, CARMIL2, BTN3A3, LOC646214, KAT2A, LRRK1, SLC33A1, ASB16-AS1, MIR611, GRIN1, HMGN5, SH3BP5, ST6GALNAC4, HCG27, PPM1M,
MSH5, TCIRG1, WHRN, RASA4CP, LY6G5C, CYP2D7, ZNF580, PRMT2IP, RNF10, MPI, SH3GLB2, RCCD1, LOC100505666, SERP1, TMT1A, RYR3, HIBCH, ENTR1, UBE2Q2P1, PHF19, CNDP2, LOC646762, GAS6, SNORD18B, DNAJC4,
ANKRD39, IQSEC1, DPY19L2P3, CDYL, DPM2, BTN2A3P, FBXO41, GPD1, ANKRD12, SNHG20, LOC100653247, STS, BTBD19, ADPGK-AS1, SECISBP2L, KDM8, TRIM47, B3GAT3, SNAI3, NADK, MSH5-SAPCD1, TCN2, FBXL8, METTL26, CLIC2,
RHPN1, DTWD1, ZNRD2-DT, TMEM52, HAGHL, CCNL1, SCARNA27, PTCD2, NAGPA-AS1, ANKRD34A, PYCR2, LOC100505771, NDUFC1, LINC01126, INAFM2, ADPGK, LOC728743, ARHGEF3, SLC25A45, RRN3P3, DRC3, POTEF, SNORD103B, KDM3A, CHST12,
IZUMO4, CYTH1, PRDX4, ZNF182, ABHD12, CPNE3, CENPT, NPRL2, PHLPP1, TLR1, YPEL3, USP7, SNORD27, CEP152, SNORA17A, MIR17HG, TBC1D9, PCYOX1L, SMPDL3B, RPSA2, PAIP2B, MAN1B1-DT, NPIPB4, SSR3, MDC1,
SNORD62B, MIR4258, MRPS25, PARD3B, PSMG4, CHKB, UBL7, HSF4, ADAM15, FOXO3, LMAN1, SRRM2, ARMC2, ACAT1, FAM167A, HEXD, ASB16, LOC729603, PTPN18, FGD5, SLC2A6, EXD3, CLK3, DCST2, MIR4691,
SNORA50C, EZH1, HSD17B8, LOC100506276, STPG3-AS1, RGL1, DICER1-AS1, SNAI3-AS1, SPCS1, SSPOP, DIMT1, FBXL22, STPG3, TMCC2, LOC100289230, CSAD, TSSK3, SNORD69, UBXN4, ADCY10P1, TPCN1, TERT, TAF6L, ATP7A, SCAMP2,
JMJD8, TUBGCP6, POLG, TNFRSF25, CDIP1, ZNF709, REXO2, EFCAB5, GNL3, ZSCAN32, MYO15A, DRG2, RASSF4, ENO3, IMP3, SIAH2, SNN, LINC00957, RPS10P7, LMF1, OCLM, SNORD51, SLC22A23, SKIC3, FEM1B,
SNORA71A, CGNL1, YEATS2, TAS2R5, PLIN5, CEP128, TTC7A, TRABD, TMEM53, MIR1914, DDX11-AS1, DDX11, SFI1, SNORD19, ABHD14A, LOC400927, SNORD22, CCDC17, NUP153, BCL2L11, DERL3, SNORD28, GABPB1-IT1, SMG1P1, SIN3A,
SAPCD1, AFMID, SNORD29, NLN, ATM, LOC441124, CIAO2A, ZNF680, ZNF213-AS1, SNORD110, SREK1, BUB1, LINC01011, TMC3, DMXL2, DDN, TAPBPL, MFSD1, PTPRM, ZNF263, ABHD14B, MYC, LOC100131564, HSH2D, ITGB1BP2,
LOC100506458, ARHGAP4, REPIN1, NOPCHAP1, NHLRC4, ZFP36L2, NPIPB3, SNORD16, NSUN5P2, ZBTB26, ERVK13-1, TCF4, ABCG2, SRPRB, DDX28, MED26, SNORD26, DHCR7, CCDC57, INPP4A, NSUN4, RCBTB2, HDAC10, FAM86EP, REPS2,
ATP13A1, ANAPC2, METTL22, SREBF2, POLR3GL, SNORD58C, DEPTOR, PARP1, BUD23, JAKMIP3, RSRP1, NLRP9, SLC25A20, ANKDD1A, CPLANE2, AURKAP1, SNORD30, ZNF586, IFI30, LOC100506282, ORAI2, SLC10A7, ATG10, MIR4517, ZBTB38,
SRM, LOC389247, DUT, CROCCP2, SLC22A1, PIM2, SELPLG, TECR, ICAM5, SMG1P5, TENT5C, GGT1, HERC1, NBPF10, CCDC88B, MIR639, SNORD83A, GNPTAB, TRAF5, NUP210, STARD5, SLC9B1, ANKRD44, MIR1304, CCDC78,
TSEN2, MIR1204, SNORD31, LPIN1, NFATC3, LIMD1, TMEM186, SPCS2P4, FAM229A, SNORA9, KMT2E-AS1, ALG9, FKBP2, NICN1, LOC100506562, TSACC, MTO1, SCARB1, RNF111, ZNF681, GRIN2C, FARS2, RSKR, GPAA1, EOLA2-DT,
FCSK, RAB30-DT, BOLA2B, RHBDF2, PPCDC, RAB9A, ERN1, OGT, BSCL2, TEX9, INTS5, LINC01431, FKBP11, ZDHHC11B, ARRDC1-AS1, DCAF8, LIME1, EOLA1-DT, ARFGAP2, TRAM2-AS1, PDCD7, SLC13A4, NAA80, BLOC1S5, SNORA40,
SPCS2, EBP, PHC3, ACAP3, CRAMP1, MTHFR, ZBTB3, SELENOO, SACS, SNORA56, TEX14, MATCAP1, PQBP1, ODAD4, MED12L, GEMIN2P2, MAN2A1, LOC100507002, TFAP4, EGFL7, MIR4721, RSPH4A, KHDC1, ZNF598, PAN2,
EDC4, CSK, FCHO1, GFOD1, LOC730101, PIK3CA, TMEM208, PIGM, FADS1, TAF1, ELF2, TMC8, MYBPC2, SNORD36C, AARSD1, ANKRD17, LIMD1-AS1, SLC43A3, RNF208, FBXW9, LENG8, SND1, MIR877, LOC391322, GRN,
TUFM, ANKRD36C, ARIH1, MARCHF9, INTS14, MIR922, UBE2O, SLCO3A1, MBNL1, TAFAZZIN, PHKG1, UBR2, SNORD83B, AFAP1-AS1, FADS2, TGFBR3L, PARVB, RUBCN, SMYD3, CHAD, ICAM3, ERP29, STT3B, INTS13, BLVRA,
ASB13, PCDH12, NT5DC2, TICRR, GNRHR, LOC100289098, SNORA51, FCMR, COL4A3, CLCN6, SNORD56, ZFAND6, SNORD139, CNNM3-DT, PROB1, LOC644794, SNORA29, CHCHD10, KCNAB1, FH, PDE4A, MYDGF, CABLES1, LCLAT1, NPPA-AS1,
FAM120A2P, ANO9, REXO4, GORAB, WDR74, LINC00235, ADORA2A, ROM1, LOC399491, LOC155060, SLC27A5, PALD1, FAM86HP, TM2D3, MTR, MSL3, SNORA71C, SNORD6, FEN1, RAPGEF1, SNORD36B, HERPUD1, HELB, RPN2, BCKDK,
SNRPA1, RAB30, AOC3, CCDC159, SH2D3C, NOMO2, LOC100129104, NAGPA, EIF2D, AGGF1, PRDX5, FAM174B, POLD2, GALK2, BTN2A2, ARID3B, CTRL, RSRC1, LOC100506379, ZKSCAN8, SCARNA13, KREMEN2, MOB3A, MIR4722, C2orf42,
SNORD5, LOC100272217, YPEL2, ABHD15, SNORA71B, CHD2, PPM1H, YY2, NPIPB5, TXNDC5, CUTALP, SLC19A1, SNORA50A, ULK3, NARF-IT1, TRIM27, BLOC1S5-TXNDC5, HMGA1P4, HARBI1, TRAF1, SMAP1, HEMK1, TRPT1, LILRB3, DNPH1,
PIERCE2, ZNF692, COQ4, NRSN2-AS1, LOC645405, GPT, SPDYE1, MAPK3, LUC7L3, ZNF852, PTP4A3, GCDH, SLC7A5P1, PTGDR2, SPG21, TXNDC11, LINC00467, PPP1R3E, ZNF500, NDUFAF2, KCNN3, ZNHIT2, CASP8, PPP2R1B, SPEN,
PEBP1, CDK2AP2, SNX29, ANKRD36, VOPP1, LOC100288842, SLC7A6OS, C15orf61, SPSB3, KMT5B, CLK2, TTLL12, COPS2, LOC100129917, AUP1, THAP11, CHCHD4, EBLN2, IRF2, TRIM39, C11orf71, UNKL, ITM2C, SNORD46, SNAPC5,
GOLGA2P5, SEC11C, EPOP, CBX3P2, RHPN1-AS1, TMEM86B, INSIG1, MKNK2, GLT8D1, NPDC1, COQ8A, PET100, CEP83, SWT1, EFNA3, DPP8, ZEB1-AS1, ELFN2, MAPK12, PDK1, GANC, BMP6, ZNF174, LOC100129931, OSBPL11,
DKFZP586I1420, BTG2, SNUPN, EDC3, SETD1A, RPUSD1, SREBF1, LOC100128077, GPR160, SNORD88C, BMS1P4, TCEANC, GIPR, ABCB7, SEMA3G, G6PC3, CCDC66, COPE, LOC100134368, FAM227A, ZMYND19, SNORA21, CTDSP2, CGAS, NDUFAF3,
LOC644961, ZNF789, HMG20A, KBTBD3, PUS7, NPHP3-AS1, SNORD38B, PAAF1, RAB36, UBL7-DT, ABCA7, LOC153684, TBX10, LINC01061, HMGN4, FBXL12, SNORA5B, RGS14, PIGN, SNORD75, SNX32, P2RX5, NUAK2, LINC00963, ZNRF2,
CHRNB1, SNORA60, NKTR, LHX4-AS1, PLPP5, NMRK1, QTRT1, LOC150776, KNDC1, SNORA17B, KCNH4, TRAP1, LENG9, SNU13, RNF123, NCKIPSD, INO80B, SNORA18, ALKBH5, BNIP2, CIMAP1B, RNF207, RAP2B, VPS51, KLF13,
EDEM3, REEP1, DDB1, NFATC2IP, LOC100507656, TIGD7, ATXN1L, GID4, PRR14, HNRNPU, KRTCAP2, TUT4, PIP4K2A, LOC100506634, POLI, SCARNA17, LOC100506804, C10orf95, CCDC86, OGFRP1, LOC100129781, PPP6R1, AKAP17A, H2AC15, MYO1F,
PRDM1, LOC100507306, RAD51-AS1, SNORD57, IRF5, TP53INP1, LSS, BANF1, LOC100293704, SNORA48, VPS13B, TTC14, CYP27B1, LINC00933, TNK2-AS1, RRP1, SH2D2A, ARHGAP26, RPN1, RNPS1, TBC1D14, TEPSIN, PNPLA7, TMEM143, ZNF436-AS1,
OSBPL9, CISD2, POLR1HASP, PDF, CWF19L2, UBR5, ZBTB48, DCAF1, PIK3IP1, LINC01004, SSR4, CD72, SLC29A1, TIMM8A, FMNL1, COX5A, UBAP1L, JMY, LOC100506127, SLC7A5P2, SLC38A9, CASP10, NSUN6, TLNRD1, GUSBP11,
GSPT1, LOC730183, LINC00174, MIR186, LOC100291105, LOC100507316, TAF4B, ZKSCAN3, MIR210HG, OSTC, SNORD36A, NOL3, GANAB, DYNLT2, URB2, NAAA, SSBP2, ZNF639, GMPPB, MFNG, WWP2, ZAN, IQCH-AS1, ZNF79, ARMC5,
FLVCR1-DT, SNORA62, ARHGAP10, MLLT6, ACP6, KAT8, MDM4, SNRNP48, SIGMAR1, ZNF184, TMEM161A, SEC14L1, PAQR4, SYVN1, GALNT18, SNORD42A, RPL4, AFF1, PIAS1, SLFNL1, SRSF2, CD4, SPRYD4, CUL1, ATP5F1D,
NOD1, HMGA1P8, RPL23AP64, EEF1E1-BLOC1S5, MAP3K21, CSRNP1, HNRNPUL2-BSCL2, SNORA13, PRR29, RNMT, SNORD88B, AP5B1, SNORD58A, ASMTL-AS1, DENND2D, ATP8B2, USP3-AS1, TTC41P, DDOST, SEC16B, TSPO, TAF1L, UBALD1, SNORA41, SETD2,
PDE5A, STAB1, KCNQ1, COG8, APBB2, LOC642236, DDX31, ANKZF1, LDLRAP1, SNORA69, UBP1, ZNF675, TPST2, TMEM109, MIR1226, SNORD4A, UBE4B, C11orf24, ATOSA, NBPF8, NPL, NDUFV1, MFN1, RBFA, NOP58,
BAIAP3, ZNF674-AS1, PARP16, TRIM38, LOC100652894, TOP1MT, SLC25A51, DNAPTP3, AGK, EXOSC2, SMPD3, LOC100506114, CDV3, LOC100287049, KLF2, SYNE3, SRP54-AS1, SLC2A5, MIR3153, LOC100506473, PIGV, NOTCH2NLA, SGSM3, ADGRG2, KIAA2013,
TANGO6, LOC100506302, EML2-AS1, AANAT, ZNF397, DNAJC19, EPRS1, NKAPP1, FBXO16, TTN, LBR, LINS1, RFT1, AP3B1, ARIH2, FIBP, DFFB, ANAPC5, IPO11, RSL1D1, RFFL, EIF1AD, SMG1P7, MRRF, ARHGAP45,
UTP3, RASSF2, CORO1A, LRSAM1, LBH, IFT80, GPHRA, DRC2, RPL36A, LOC100289361, LOC100505620, E4F1, LOC100507599, TKTL1, WDR33, TXNL4B, MTHFD2L, ZBTB33, RAD51L3-RFFL, CYBC1, PLCL2, DNAJA3, GMDS, MGAT5, OXSM,
NSUN5P1, CTC1, RNF166, TRAM2, PLEKHH3, SNORD103A, DDX10, TMEM231, ODR4, TTC13, IL16, CCDC163, COG2, GFM1, LZTFL1, TMC2, TMEM107, BAZ2A, SEC24D, TOR2A, MAN1A1, SNORD1A, RERE, GNG3, GMDS-DT,
ERCC4, CHTF8, BICRAL, FUNDC2, TMEM179B, EXOSC1, FADS3, TRIM65, SLC25A42, SNORD84, COX20, THEMIS2, CLK1, SNORD19B, MAPKAPK5-AS1, C10orf95-AS1, DDX51, BDP1, CHCHD2, SCARNA9, MAST4, PALB2, TBX6, ZRANB2-AS1, HEATR5B,
SLC25A39, SCRN2, ANKS3, SH2B1, DNM1P35, USP30-AS1, FAM219B, EOLA1, SMAP2, CHKB-CPT1B, NOL7, RBBP7, GAPDHS, LOC143666, SEC24B-AS1, TCTN1, ZC3H12B, TSR3, PDIA6, MSRB1, PPFIA4, ALDOC, NEIL1, WDR24, ZBTB25,
MROH8, FBXO48, UBE2E1, ZNF91, SNTB2, LTB, CSTB, CBR3-AS1, LOC100507373, CDK14, P2RX4, CADPS2, MT-TH, MIR590, DNAJC10, PMPCA, ABHD2, SP140, ISCU, ZRANB2, MBD1, GTSE1-DT, SLC29A2, MACO1, RRM2,
PELI1, SNORD125, AHSA2P, LOC256880, SEC61A1, MT-TS2, FOXO4, SMG7, MIAT, EEF1G, WDR4, FRG1BP, STUB1, ADCY5, ARSA, ZNF550, RWDD2B, H1-10-AS1, PLEKHA8, BORCS5, EEF1AKMT3, WDR45, MT-TL2, LAS1L, MBLAC2,
UBE2J1, GARNL3, CTSS, MESD, EME2, LOC100289561, MCEE, CMTM7, SMG1P2, WAS, PCF11, FLJ41757, RUSF1, LOC100506746, CAPN10, ARID2, DDX19A, RAG1, LOC100128653, PTK2B, ZFC3H1, FICD, PRKAR2A-AS1, GAL3ST3, CDH4,
MAPK6, RPLP1, FAHD2A, PTPN7, SNORD38A, DHX36, SNORD78, FAM86C1P, PPM1K, LOC100288798, SMG1P3, IL6R, SLC17A5, GATD3, OXR1, BST2, SELENOP, SYNGAP1, CDK9, DHX38, NUP214, MAST3, PHF7, HAP1, ADORA2A-AS1,
FBXW2, FBXL6, SNORA71E, UCHL5, NPIPB11, EEF1A1, CHTF18, REX1BD, SNAPC4, GAB1, MIR3653, NCKAP1L, LOC100652768, SNORD25, LRRC69, TXNIP, DUS1L, RMI2, KIF21B, PIEZO1, DPH7, TCHP, EDEM1, TRIM72, TPR,
SAP30, DNAJB9, ATG2A, SLC25A25-AS1, NXF1, DOP1B, FMNL2, ZNF815P, NPPA, TBC1D30, XPO6, MCRIP2, SNORD42B, SLC7A6, MRPL55, LINC03124, PDXDC2P, GRIK1, HSD11B2, PFKM, ICOSLG, KCNIP2-AS1, MIR4435-2HG, SLC30A3, LINC01347,
AAAS, UBE2G2, FLJ38717, SMARCA2, MTDH, PBXIP1, LYRM4, LOC286437, LOC100270804, SRCAP, ACTL6A, CYB5R5, PNLDC1, ZKSCAN8P1, DAZAP1, LUC7L, SYT2, LYSMD3, PPIG, MIR106B, PLA2G6, SYTL1, SNORD58B, SNX9, C20orf96,
NOTCH1, DDI2, POLR1B, PSMD6-AS2, FAM78A, SH2B2, SIDT2, GSDMB, RBM6, FAHD2B, SCARNA12, PUS7L, RPS15A, ZNF830, CYRIB, MIEF1, MTURN, SIRT5, MMAB, NFYC-AS1, CKLF-CMTM1, FHAD1, NOAZFP, DENND1B, ABCF1,
TCAF2, SSR2, PLAC8, PMS1, RBL2, MFSD11, LOC652276, CKLF, RIMS3, DUSP28, AOC2, GP6, TENT4B, LRRC46, SLC6A6, NOB1, CD160, PARP6, MT-TK, RSL24D1, LOC100147773, SNORA5C, C9orf163, PDK3, MBNL1-AS1,
D2HGDH, PLEKHM1P1, BCL2, RPS23, RCOR3, ANAPC7, MIR4743, RPS6KB2, METTL23, PERM1, FKBP8, LAPTM5, MCCC2, CABIN1, SEC23B, HCG18, AMPD1, LOC100505564, PDE3B, RBM44, EHBP1L1, PAK1IP1, APOL4, RIOK2, AIRIM,
SMCR8, DDX17, LOC100289580, ZNF75A, ZC3H3, HM13, LOC283922, ACAD11, RGL4, DNAJC12, ATG2B, MIR600HG, ALG8, TBC1D13, EYA3, LPXN, DOT1L, SLC5A2, THAP12, SELENOT, ACTL10, DIS3L, SEC62, POLG2, TMPRSS9,
KNTC1, CD37, OGFOD2, OAZ1, LOC100507564, TMCO6, SMG7-AS1, FCGBP, LOC728323, SF3B2, MINAR1, LOC100134091, EML6, KCTD12, FHIT, PSME3IP1, CLDN20, EXOSC7, FDPS, ARHGAP24, VEGFB, ATF6, SRRM2-AS1, RBM38, SNORD24,
ZFYVE28, SNORD98, LEO1, SDCBP2-AS1, WDR90, C22orf46P, SELENOH, CCDC152, UBE4A, STX18-AS1, NUBP2, HYOU1, ALDH8A1, TNRC6A, APRG1, MCM6, ZBTB7B, ZSCAN22, KIAA0319, PDCD4-AS1, PHYKPL, NSMCE1, LOC100131691, PSD4, GART,
LINC01134, LOC728715, IRAG1, TXNL4A, MGC72080, CCDC81, CBLN3, GCNT7, MIR1248, NOMO1, ELL, ARIH2OS, E2F3, DGKE, SNORD60, ASS1, CHST7, FAM86JP, VMAC, WNK2, LSM7, NELFB, SPCS3, SLC2A11, H2BC7,
PIK3C3, CATIP, LINC01089, PKMYT1, JADE3, RBM45, CYFIP2, DEPP1, AGAP1, KCNAB2, TOPBP1, NOL12, MOGS, SLC25A23, ADAMTS13, GTF2H4, PPP1R12B, MIA3, TAF5L, HDDC3, TMEM80, WDR27, AHNAK, SNORD12, NPHP3-ACAD11,
UQCRH, VWA7, PTCH2, ORMDL1, EXOSC6, S100PBP, CLN6, SNORD12B, ZNF101, SNORA55, SNORD59B, CRNDE, VKORC1, PIGB, MRPS34, TBL1XR1, RBM33, TRPS1, PTGR3, CALML4, EIF2A, NTHL1, MIR4742, UQCC4, ACD,
HIRIP3, SCAMP3, TIMM8B, FAM227B, LINC00342, ZNF619, RPGR, ATG4A, AGER, CLP1, MAP2K7, DUS2, NMB, CAMKMT, KCP, EPM2AIP1, ACSS1, CFAP298, ATG16L2, ALG1L2, UCKL1, COA7, NCF2, ATP6V1C2, TXLNG,
E2F2, SNORA75, RDH13, LINC01000, CBR3, PSMB10, N4BP1, LRP8, SCARNA10, KMT2E, NDUFA1, PIK3R3, SNHG17, LOC642423, MAP4K1, TEX19, LOC100506922, ORC1, LOC100507131, SLC23A3, YBEY, IGF2R, CAPN3, ARMH4, INTS7,
SMG1, SNORD97, SLC9A5, GGA1, ZNF485, TSC1, MIR4315-2, DIPK1B, UFSP2, GTPBP3, SPATA24, OSBPL7, MIER1, BAK1, MEX3C, KCNIP2, XRN1, RHBDD3, SNORD20, ARMH1

Low expression (38):
ABHD17B C9orf85 ARMC9 KLHL22 ZFAND4 SNAP29 MAP3K20-AS1 GPRASP2 SAYSD1 MTA3 UBE2L3 ATP6V1E1 TP53BP2 PEX26 ADO B4GALT4 SEMA4F LPP-AS2 VSIG10 CTTNBP2NL ECHS1 DGCR2 USP46 KLHL42 SH3D19
HABP4 TRAF3 ZCCHC2 MAP3K20 RASAL2-AS1 HK1 MAP4K4 MORN4 MAPK1 NUB1 SPIN1 GPRASP3 CRTC3
